# GOBP_POSITIVE_REGULATION_OF_PROTEIN_DEACETYLATION

Organism: Mus musculus
Source: MSigDB 2026.2.Mm, GO biological process

positive regulation of protein deacetylation

Members (6):
Brms1 Ncor2 Nnmt Ndn Hdac6 Sirt1

Exact source: GO:0090312
